GO term: cytoplasmic side of apical plasma membrane
Species: Caenorhabditis elegans
Database: Gene Ontology annotations
Description: The leaflet of the apical region of the plasma membrane that faces the cytoplasm, including any protein embedded in, attached to, or peripherally associated with it.
Identifier: GO:0098592
Parent terms: is a cytoplasmic side of plasma membrane; part of apical plasma membrane
Aspect: cellular component
Evidence codes: IDA direct assay

Genes annotated directly (6):
- arf-6 (ADP-ribosylation factor 6): located in, IDA PMID:22869721
- ccm-3 (Programmed cell death protein 10 homolog): located in, IDA (part of excretory canal; part of intestine; part of pharynx; part of germ line) PMID:25743393
- cnt-1 (ANK_REP_REGION domain-containing protein;Arf-GAP with coiled-coil, ANK repeat and PH domain-containing protein 2;Truncated cnt-1): located in, IDA PMID:22869721
- egl-26 (Egg-laying defective protein 26): located in, IDA PMID:11784109
- gck-1 (Germinal center kinase 1;non-specific serine/threonine protein kinase): located in, IDA (part of excretory canal) PMID:25743393
- let-653 (Protein let-653): located in, IDA PMID:27482894
